Organism: Homo sapiens
Source: Enrichr library Human Gene Atlas
Set type: genes expressed above or below average in a tissue or tissue sample
Resource: http://biogps.org/downloads/

Genes (1540):
XRCC5, CACYBP, RNASEH1, DHFR, DSCC1, AGPAT5, FHOD3, UQCRC2, LOC58489, HMGXB4, KAT14, NUDT21, MED8, ORC6, FARSA, LRRC41, POU2AF1, MRM2, PSMA5, TNFRSF10A, ERMARD, NT5DC2, NFKBIB, NUP62, HECTD1,
HNRNPR, GNPAT, SLC35B3, PBX3, LRPPRC, PARN, LOC388272, POLR3K, ATP5F1C, MRPL42, UEVLD, UNG, ASF1B, AUTS2, INSIG1, SBNO1, LOC84661, SLC25A32, STARD7, BOLA1, MCM8, RP3-366L4.2, GM2A, PRPF19, NINL,
CLIC6, SRP54, DCTD, SEC16B, SEC24A, CAD, TNIP2, ERG28, PSME2, NUP210, CMC4, GPHN, VPS13D, UBA6, PFDN2, TSFM, ZNF207, ZCRB1, COX7B, OBI1, CNOT10, SACS, ZCCHC9, INTS13, MTFMT,
GNL3L, FADD, THG1L, MED21, SEC24C, DUS4L, RABEP1, CCDC34, TFG, POT1, MLX, PLPBP, PEX2, CDCA3, UTP11, LMBR1, PPIL3, EIF2S3, KHNYN, CHAF1B, AHCY, USP44, CEP55, NOP16, GNL3,
BATF3, NUP85, TOMM40, MACC1, SAE1, PALS2, CDC25A, HMMR, PTCD3, EMID1, EIF4E2, MRPL58, LIG1, CBX5, TLNRD1, RNMT, OSBPL6, MAPK6, FANCM, ALDH16A1, DNAH9, TARBP2, MRPS28, SRBD1, IFIH1,
HEATR1, PRPF31, EZH2, ELAC2, ELAVL1, TMPO, SET, SOHLH2, NIFK, NAA40, KHDRBS1, SDHAF2, CENPF, SNRPG, MRPS15, VARS1, TIMM13, CHCHD4, VDAC3, MRPL40, NMT1, AAGAB, PTBP1, SKIC8, MIEF1,
HMGN4, DHX9, MAGEA6, MARS2, SLC25A17, TFAM, MKI67, CSTF3, SSBP4, FAS, DNAJC14, GMNN, UTP15, CEP76, EDC4, FDPS, PMM2, RPUSD3, RHNO1, COA4, CMTR2, ANGPTL6, LYPLAL1, PRIM2, MTFR2,
PSPH, MAGOH, FSTL5, PUS7, OXTR, SPATS2, B3GNT2, NIP7, MRPL3, SLC19A1, CUL7, GTSE1, TXLNA, RAB9A, GHR, APOBEC3C, ACAD9, ARL6IP4, BMAL2, PPAT, IFI44, FGD2, DLGAP5, PROSER1, UTP14A,
GEMIN2, PARP3, ARHGAP19, VPS33B, G3BP1, PRCC, BTNL9, EMD, MRPL37, UBE2N, CCT8, STAT1, APEH, VDAC1, SNX4, GNL2, HNRNPC, INTS9, MRPS2, RAB33A, PNKP, DDX17, ECE2, RPUSD2, FH,
BUB3, ORC5, FLJ14761, ASCC1, OAS1, SNRPC, KIF2A, PIGB, KCNAB2, WRAP53, UBE2H, RAD23B, FLAD1, TIPE1, GPI, BTBD2, RPA1, MSANTD4, SMC3, MRPL30, PDCD5, GOT2, FCER2, LSM2, MRPS31,
OIP5, PRPSAP2, AGPS, TASOR, HAT1, TMEM126B, FASTKD2, PSMD3, ILF2, NFKB1, SNX25, IBTK, TIPIN, MAGEA3, PHACTR4, MARCHF5, SUPV3L1, METAP1, KIF18A, FOXM1, NAPG, PIM3, RAD51C, SNIP1, MCCC1,
NELFCD, ZDHHC13, FBXO28, MICB, LGTN, FBXL6, SMARCA5, MTERF3, POLR2E, MRPS30, UNC119B, PRRC2B, RABGGTB, BLMH, MAPKAPK5, POLR3B, ATAD1, GDI2, TOP2A, PML, C6orf136, DNA2, RPUSD1, IARS2, MAP4K2,
MCM5, NCOA3, SLC37A1, PLSCR3, MTHFD1, NUP37, TNPO3, TTC27, FPGS, FAM133A, PLAA, PARVB, ISG20L2, STARD13, SUPT16H, IPCEF1, VIPAS39, SLC35B4, CCT2, PRMT1, RHEBL1, LOC440836, WEE1, ECPAS, CS,
INPP5B, DNASE2, PPP6R1, STAG1, BAX, SFR1, TRAF1, PRICKLE3, MAGOHB, DCAF15, MTDH, DNAJA3, CCT6A, ABCF1, RIC8A, SF3B4, PSMB8, GFPT1, ZC3H15, OGFOD1, NLN, C1QBP, NAALADL2, TROAP, U2AF2,
RAB21, SNRPA1, DHRS4, STARD4, NDUFS1, PSMD8, RIF1, RNASEH2A, DHX37, MRPL27, NELFE, USP18, RRP8, RMI1, PSMC4, FGGY, SYNCRIP, BUB1, SHMT2, PATL1, ST3GAL2, WDR3, PPFIBP2, NABP2, SNX5,
CASK, MAIP1, NDUFV1, MX1, NSUN2, MAP4K1, RBM14, SLC25A12, SF3B2, NAA35, RNF145, TBK1, PYROXD2, PBK, HMGXB3, LTA, SGPP2, STXBP6, ELP4, ALKBH2, FUBP1, LRR1, NUP153, PLD1, METTL18,
CHMP4A, DPAGT1, CKS1B, MRPS7, MIOS, SLIRP, SKP2, NUP50, POLR3D, SPAG5, PFDN6, SRM, SSB, LSM6, NFKB2, CMC2, MTF2, RNF157, KNOP1, DLD, HLA-DQA1, EXOSC5, ARHGAP17, NXF3, CMTM3,
ZBTB5, MRPL32, XRCC6, BCAT2, CMSS1, KIF20A, RMI2, CIAO1, POP5, UBE2T, SRP68, ACOT13, PLCG2, PRMT5, MTHFD2, CENPA, RAD1, NAA15, TMEM131L, PDCD2, PNO1, RIMKLA, ANAPC7, PSMA3, SNRPD1,
BLOC1S6, FXR1, PTK2B, GTF2E2, PRC1, APOBEC3B, LARP1, MAD2L1BP, LOC402682, RPP14, NCAPD3, LMNB2, DARS1, LSM12, CSTF1, PDS5A, TARS1, UBFD1, TLK1, PLA1A, RAVER1, LARS2, TPRN, PIEZO2, SMAD2,
TEFM, SUMO1, NME6, MB21D2, PPP6C, HSD17B7, DHX8, GTF2E1, MKLN1, ORC2, MASTL, ECT2, NMD3, PPA1, RCCD1, ERMP1, DKC1, CES5A, BIRC5, MRPL47, SAMM50, MRPL17, CEP20, TIMM21, MED27,
CCND2, ALKBH1, FANCL, FBXL8, VRK2, CAPRIN1, C1orf54, MAPRE1, ADGRA3, PPCDC, NAA38, CENPI, MRPS34, INAVA, NUP93, SND1, NCOA5, LIX1L, LOC130576, TUBGCP4, ATP5PB, ACAT1, C11orf24, DHX15, ALDH18A1,
RTCA, BORCS5, ZBED1, SF3B5, PAXIP1, TRAF3, MCOLN2, ARID3B, NIF3L1, OXLD1, ZPR1, PLCXD1, EXOC4, NR3C1, RBBP8, PI4K2B, DCPH1, WARS2, E2F8, KXD1, CXorf38, NUDT5, TRPM7, POLA2, TSR1,
NFKBIE, NASP, SREK1, NUCLEOLIN, EIF4A1, PPP5C, TXN2, DNAJC21, COX15, LRRC28, OR7E37P, PNPO, STARD3NL, AURKA, MCAM, SRSF1, PRIM1, PRKDC, RARS2, ZNF700, MRPS25, P3H2, MMS19, GUF1, POC1A,
SLBP, MYO19, WDR91, SMARCAD1, MEN1, SMG7, MCRIP2, MRPL4, ZNHIT3, TNFRSF13B, GPN2, LAS1L, CD40, CHAMP1, RMC1, UBE2M, MALT1, APOL1, NDC1, MLEC, TMEM192, GABPB1, HNRNPAB, ODC1, EWSR1,
IMP4, SNAP47, TRMT10C, EBNA1BP2, KNTC1, CNOT3, PRPS1, MRPS16, PRPF4, MRPL14, CDC5L, SESN2, CDK2, GGCX, TP53, FIRRM, LDHA, MVD, HNRNPF, HNRNPU, CTH, RADX, KDM2B, PSMC3, TBXT,
ZDHHC16, TNPO1, GARS1, CD70, PSMD11, RILPL2, SRSF10, CDC25C, TMX1, CARS1, PSMB1, VIRMA, DENND4A, TOX2, PNLDC1, RRP15, PPIH, FBXO5, SS18, COQ3, NIPSNAP1, TRIM59, LAMA1, KARS1, UBE2E1,
CHUK, CIP2A, PHTF2, KPNA3, MCM3, LAP3, ABRAXAS2, CSNK2A1, NONO, C15orf40, IKBKE, SRSF3, ARMC10, MCM6, IFIT3, PYCR2, ATIC, DONSON, DIS3L, IFI44L, ANKRD39, RBIS, MRS2, GUCY1B1, SP3P,
STAMBPL1, ZNF318, PRPF6, AGK, ABI2, HMGCR, IWS1, FNBP1, NOLC1, MRPS18B, BCL2L12, PUS1, MCM7, MED14, TRIM41, SNRPE, KPNB1, SMARCC1, PTRH2, UPF3B, EXOSC9, HPS6, CDK7, SFXN1, MARS1,
KLHL23, CCT7, CDK1, EIPR1, TMEM97, IQCB1, SF3B3, PSD4, PTCD2, CCNA2, PPP1R10, RFX5, TMEM203, MIS18A, MYBL2, PRR7, CMC1, PWP1, AFG3L2, UNC13C, BID, TFB2M, AFAP1-AS1, BCKDHB, CLNS1A,
FANCI, CENPM, OXA1L, PGAP2, MAP3K4, MTG2, INSIG2, MELK, ERGIC2, TIMM50, WDR36, UBR5, TSN, RRS1, KPNA4, ACBD6, DENND6B, COPS7B, TMEM186, RAB3GAP2, ZWILCH, SSRP1, DDX47, FTSJ3, RRP9,
DYNC2I2, NUBP1, UQCRFS1, BUD23, TGIF2, TLCD3A, STK16, SCIN, RHOV, RIOK2, PSMD7, LMNB1, CHEK2, PMVK, KPNA1, MND1, SAMTOR, PRORP, PHB1, CCL22, PRELID1, GAS2, IMMT, TMEM41A, UBE4B,
DENR, WDR24, MRTO4, SRI, CCDC51, BLM, MRPS27, EXOSC3, ESPL1, RRM2, PRMT2IP, BTBD10, AURKB, BOD1L1, MAGEA10, GLUD2, OSBPL9, GORASP2, GRAMD1A, CTPS1, ZCCHC10, MTCH2, ETFA, SEPHS1, CENPK,
ARHGDIA, NUTF2, DDX55, GINS3, MKNK2, LRRC40, MIPEP, DDT, RP11-393H10.2, PA2G4, MTX2, LIAS, CD80, WDR83, DNAJC30, ATP5PO, SZRD1, DENND3, BCAS3, PDSS2, RITA1, NDC80, TENT2, GEMIN6, MUTYH,
SART3, GPS1, POLA1, SPDL1, IL21R, MRPS35, CCT3, FANCF, SWSAP1, KLHL6, SERBP1, ADRM1, PTMA, THUMPD2, LPXN, SENP3, GIGYF2, DNPEP, COX11, PDE8A, BORA, USP39, RNF20, PIH1D1, DBI,
INTS7, MTRFR, PSMD14, HMGA1, PGPEP1, PAGE1, CBX3, CDC123, IARS1, APEX1, AHSA1, TMEM69, MRPL45, ZNF443, NOA1, AP3M1, CTDSPL2, PRR3, SMC1A, NCF4, NXT2, NARS2, PABPC4, MRPL35, SLC35E1,
SUB1, RFC2, ACTB, CHORDC1, PPIE, NAE1, MRM3, PSMA2, DBNL, CHD4, TRIM56, CEP57, MCCC2, MAGEA5P, DCUN1D4, HNRNPD, VTA1, FBXO45, CRYZ, MSC, VARS2, BRI3BP, UBQLN1, LY86, ZWINT,
CCNF, NUP35, GON7, CDIN1, SRSF2, RANGAP1, SF3A3, RWDD1, IL2RG, SLC50A1, WDR18, VWA8, SGT1, CDCA8, ICOS, FARSB, CAND1, PPP1R7, TEDC2, POLD1, CCT4, DCPS, DDHD1, VPS25, WDR77,
USP5, ESCO2, PSME3, PAFAH1B3, APEX2, RFC3, LOC96597, SEPTIN6, DCTN5, IGF2BP3, TRIAP1, RNF7, U2SURP, POLR2K, CELF1, PARP9, SAAL1, RAD50, LRIF1, TCF3, TACC1, ACTR1A, NDUFS2, COMMD10, PRPF40A,
PSME1, PDHA1, KICS2, XRCC4, PSAT1, SLC25A46, MAP3K7, SAPCD2, MRPL18, MSH3, GCN1, CD58, ARMC1, MRPL16, SFT2D1, SEPTIN8, RFTN1, NRAS, HPDL, COMTD1, AGGF1, ZBED10P, CGAS, SARNP, NTPCR,
IL27RA, NCBP1, ZC3HC1, FRMD4A, LEO1, PSMA1, TDP1, FASTKD4, API5, ENTPD1, ASCC3, GLYR1, PALD1, FUS, SNRPB, AIMP1, ALYREF, FNTA, CDCA7L, PUM3, RCC1L, PAPOLA, SQLE, GLI2, RARS1,
CNOT1, CLP1, ZCCHC7, HDHD5, TTF2, CENPE, HNRNPL, WBP11, NEMP1, TOMM70, REC8, SREBF2, MCM10, CLUH, MRRF, CACTIN, CSTF2, GSDME, GTF3C3, EIF1AX, UBE2G1, SFXN2, CBLN2, RANBP1, PPIA,
RAD21, FAM91A1, UBAP2L, DDB2, FERMT3, UAP1L1, DLST, SNRNP40, CBFB, DNAJC17, CYREN, WDR54, MITD1, EXOSC7, KIF2C, YME1L1, RRP7A, HUWE1, HDAC3, WAPL, GINS2, ICMT, RRP36, TIMM44, RAD51AP1,
TARS2, HSPD1, LOC90624, KIF14, TARDBP, BARD1, YKT6, SCFD2, SNHG12, KREMEN2, MNAT1, CENPV, CCNB1, MYADML2, EXOSC8, LSM4, DOT1L, GART, KHSRP, POLD3, RRM1, CPSF6, LOC619207, PPP2R2A, KIAA1143,
RBM28, TPM4, PNPT1, MZT1, OXCT1, KIF11, UBE2K, CCR10, MIMS1, CHDH, ILF3, CDC20, TSEN15, B3GALT6, SIGMAR1, IDH3A, CPSF2, ABCF2, NCAPG, NIT2, NPM1, SRA1, SIMC1, PIMREG, PTPN11,
GLE1, ACAT2, TEX19, PMAIP1, ASCL1, MSH6, SNUPN, NNT, THYN1, NOB1, POLD2, GEMIN5, TTLL4, RMDN1, TK1, MCM4, TLK2, RNGTT, AASDH, NIPA1, HDDC3, NKAP, CCDC137, HSP90AB1, PPIL4,
LOC152195, CDCA5, BRCA1, NCAPD2, EIF2S1, RAD54L, TPX2, DGUOK, CKAP5, USP48, PGK1, COPG1, THOC2, PMS2P1, PPIF, ANO10, POMP, PFAS, POU2F1, CEBPZ, MCUR1, EMC8, CDK4, DAZAP1, AIFM1,
HSPA9, SCYL1, MRPL39, IFI16, ACP1, ANP32A, QTRT2, HNRNPUL1, NUF2, PSMD10, BET1L, H2AX, SHCBP1, UBE2V2, MSH2, RAB35, SLAMF1, GRPEL1, NLE1, MAGEA12, COMMD4, CDH12, ATOX1, TEX10, DHCR7,
ORC1, PLGRKT, ACY3, EDRF1, NFYC, INO80, SARS2, MED20, MTFP1, NDUFA9, MYO1C, APOO, DCTPP1, STOML2, PARP1, POLE4, RFC5, DNM1L, ADSL, UCK2, PDHX, CKS2, AK2, PCNA, SSBP1,
MTA1, FOCAD, RAB8B, DCLRE1A, CTAG2, PDK1, CIAO2A, SAFB, ZFP91, MTPAP, SRRT, TMTC1, MNX1, CLPP, UTP4, DLGAP1, USP10, WDR76, MAK16, GTPBP4, PALB2, RSRC1, CPT2, MAPKAP1, METAP1D,
MRPL22, LOC134145, GINS4, CCT5, HYLS1, MRPL46, TCTN3, NCBP2, RDM1, DENND1A, RPS6KB1, CDT1, FBXO46, NBN, AGA, HMGB1, SRPRB, RAD54B, TOMM22, EMG1, MRE11, HIRIP3, CHEK1, SAP30, UBE2L3,
NCAPG2, HTT, DESI1, OXSR1, UTP18, HSPA4, COMMD2, NXT1, MAGEA1, FBXL19, ISCA2, FIGNL1, SNRPB2, ZBTB32, C19orf48P, CENPN, UBE2D3, TNFRSF8, RFT1, MRPL19, MALSU1, DUS3L, EIF4G1, ABCC1, FEN1,
JPT1, PTGES2, POLQ, MRPL13, CHURC1, PSMD1, PRTFDC1, BMS1, PDS5B, RPL23, MYO5A, MVK, UQCC1, COQ5, SLC1A4, CHAC1, DICER1, SMU1, PCGF6, PEX3, MRPL15, GSR, AIFM2, SCAF4, DDX28,
RNF34, ALKBH6, CD300A, GOLGA2P11, C8orf76, GFER, PREP, NOC2L, TIMM9, YARS2, PDCL, TFB1M, ZDHHC12, SCO1, ZC3H7A, APOBEC3G, NEK9, PFKL, SCYL2, RP4-691N24.1, FAIM, RFC4, EIF5B, NUSAP1, MTG1,
RUSF1, EIF3M, TOR3A, SLC43A3, WDR75, CCR7, DDX10, SPTBN1, MPV17L2, FAM162A, NMRAL1, RBBP4, PUF60, SRXN1, RACGAP1, BCCIP, RBM18, IFI35, IRF5, SEC23IP, BST2, BATF, PPID, RAN, NETO2,
KRTAP17-1, PLK1, SEM1, RMND5B, SH3KBP1, PTPN7, AQR, OAS2, TNFRSF10B, TUBB, LCP1, RBMX, HINT2, ATG12, PAICS, ZBTB1, TNF, PPIL1, INO80B, SMC2, RTCB, XRN2, CPAP, SFPQ, ZNF511,
CYB5B, CPSF3, CCDC86, LOC645568, COASY, DTL, DDX19A, NGDN, LOC85415, DNAJC8, USP9X, ADPRS, NSD2, ARL16, CDC23, STIP1, FANCG, MED9, PTGES3, REPS1, APTX, GTF2H1, C19orf25, HTATIP2, CTPS2,
NUFIP1, SRPK1, FSCN1, NOC3L, CCDC28B, ECD, ZMYM3, MCM2, DDX18, ATP5F1B, XRCC1, BTF3L4, L3MBTL2, GMPS, GTF3C2, PDSS1, BCAT1, ABT1, PIF1, NCAPH, ACTMAP, SLC35A4, COA1, UBR7, NUP205,
RPL26L1, LOC284293, RXYLT1, BUD13, SLC33A2, LDAH, OXSM, ANP32E, LIN7A, CARM1, PMS2P3, EPRS1, NAP1L1, PDCD6, HPF1, HNRNPM, RSL1D1, INVS, IDI1, EIF3I, ACD, SLC7A6OS, KIF22, PUDP, CENPH,
FADS2, ARHGAP10, GNPNAT1, ENO1, SNRPF, SMC4, GCFC2, MRPS22, POLR2H, DRG2, PIGM, GRSF1, ADNP2, PSIP1, CTC1, ANKHD1, EED, MED6, KYNU, DUSP10, PSMB9, UBE3A, USP14, ME2, IPO5,
PEX26, TMUB1, TCOF1, ANAPC1, ASPM, MED28, MRPS12, TCP1, PPP2R1B, PDCD11, CHTF18, DKFZP586A011, HMG20A, SDHB, XPO5, MRPS14, HELLS, MYO1E, LARP4B, MTREX, WDR5, RSL24D1, IFT25, VDAC1P1, TRIM27,
IRF4, RECQL, LOC146795, FASTKD3, HPS3, TBC1D5, DHX36, TMEM126A, SREK1IP1, BUB1B, GFM2, PARP2, TIMM17A, ABCA12, ABHD10, BNIP3, NDUFV2, THOP1, MLH1, ILRUN, CSE1L, MTMR4, HSPE1, EXOSC2, DPP3,
ITPRIPL1, ST7, IER3IP1, BLNK, NUP43, NAT10, LOC100289053, PDK3, POLR3H, PSMB2, TNFSF14, BANF1, RIP, TACC3, GTF2H4

Gene list: 721 B lymphoblasts
